Pathway: ticlopidine pharmacokinetics pathway
Species: Rattus norvegicus
Database: Rat Genome Database Pathway Ontology annotations
Description: The pathway of processing - absorption, distribution, metabolism or elimination - of ticlopidine, a platelet aggregation inhibitor. Genetic variations can result in changes in the availability of the drug.
Identifier: PW:0001732
Parent terms: is a ticlopidine drug pathway
Evidence codes: ISO sequence orthology

Genes annotated directly (1):
- P2ry12 (purinergic receptor P2Y12): ISO from SMPDB
